# neuron to neuron synapse

Organism: Mus musculus
Source: Gene Ontology annotations
Aspect: cellular component
Further genes annotated only to more specific terms: 561
Evidence codes: IDA direct assay; IEA electronic annotation; ISO sequence orthology; NAS non-traceable author statement

A synapse in which pre and post-synaptic cells are neurons.

Genes annotated directly (11):
- Atp1b2 (ATPase, Na+/K+ transporting, beta 2 polypeptide): located in, IDA (part of outer plexiform layer of retina; existence overlaps infant stage; part of inner plexiform layer of retina; existence overlaps infant stage) PMID:21196491
- Grik2 (glutamate receptor, ionotropic, kainate 2 (beta 2)): located in, IEA
- Nrxn1 (neurexin I): located in, NAS PMID:16242404
- Nlgn1 (neuroligin 1): located in, NAS PMID:16242404
- Mapre3 (microtubule-associated protein, RP/EB family, member 3): located in, ISO; IEA
- Src (src proto-oncogene, non-receptor tyrosine kinase): located in, ISO
- Srcin1 (SRC kinase signaling inhibitor 1): located in, ISO
- Rs1 (retinoschisis (X-linked, juvenile) 1 (human)): located in, IDA (part of outer plexiform layer of retina; existence overlaps infant stage; part of inner plexiform layer of retina; existence overlaps infant stage) PMID:21196491
- Atp1a3 (ATPase, Na+/K+ transporting, alpha 3 polypeptide): located in, IDA (part of outer plexiform layer of retina; existence overlaps infant stage; part of inner plexiform layer of retina; existence overlaps infant stage) PMID:21196491
- Grik3 (glutamate receptor, ionotropic, kainate 3): located in, IEA
- Grik1 (glutamate receptor, ionotropic, kainate 1): located in, IEA

Complexes and other annotated entities (2):
- NLGN1(+SSA+SSB) - NRXN1-beta(-SS4) complex: located in, NAS PMID:16242404
- NLGN1(-SSA-SSB) - NRXN1-beta(-SS4) complex: located in, NAS PMID:16242404

Identifier: GO:0098984
Parent terms: is a synapse
Child terms with annotated genes: asymmetric synapse (524); symmetric synapse (9); hippocampal mossy fiber to CA3 synapse (70)
